Organism: Saccharomyces cerevisiae S288C
Source: Alliance of Genome Resources disease annotations
Evidence codes: IEA electronic annotation; IMP mutant phenotype; ISS sequence or structural similarity

Associated genes (39):
- MRE11 (MRX complex nuclease subunit): implicated via orthology, IEA based on MRE11 (Hsa)
- HSP82 (Hsp90 family chaperone HSP82): marker via orthology, IEA based on HSP90AA1 (Hsa)
- TOR2 (phosphatidylinositol kinase-related protein kinase TOR2): marker via orthology, IEA based on Mtor (Rno)
- CYS4 (cystathionine beta-synthase CYS4): implicated, IMP PMID:35743210; ISS based on CBS (Hsa) PMID:35743210
- HOG1 (mitogen-activated protein kinase HOG1): implicated via orthology, IEA based on MAPK14 (Hsa)
- KSS1 (mitogen-activated serine/threonine-protein kinase KSS1): marker via orthology, IEA based on Mapk1 (Rno)
- MRK1 (putative serine/threonine protein kinase MRK1): marker via orthology, IEA based on Gsk3b (Rno)
- RIM11 (serine/threonine protein kinase RIM11): marker via orthology, IEA based on Gsk3b (Rno)
- NPL3 (mRNA-binding protein NPL3): marker via orthology, IEA based on SRSF1 (Hsa)
- CKI1 (bifunctional choline kinase/ethanolamine kinase CKI1): marker via orthology, IEA based on Chka (Rno)
- TEP1 (putative phosphatidylinositol-3,4,5-trisphosphate 3-phosphatase): marker via orthology, IEA based on PTEN (Hsa)
- YPK3 (putative protein kinase YPK3): marker via orthology, IEA based on Rps6kb1 (Rno)
- MEC1 (protein kinase MEC1): implicated, IMP PMID:33742106; ISS based on ATM (Hsa), ATR (Hsa) PMID:33742106 | implicated via orthology, IEA based on ATR (Hsa)
- NMA111 (Nma111p): implicated via orthology, IEA based on HTRA1 (Hsa)
- HYR1 (peroxiredoxin HYR1): marker via orthology, IEA based on GPX4 (Hsa)
- RIO1 (protein kinase RIO1): implicated, IMP PMID:30011030; ISS based on RIOK1 (Hsa) PMID:30011030
- FUS3 (mitogen-activated serine/threonine-protein kinase FUS3): marker via orthology, IEA based on Mapk1 (Rno)
- IRA2 (Ras GTPase activating protein IRA2): marker via orthology, IEA based on NF1 (Hsa)
- BDF2 (Bdf2p): implicated via orthology, IEA based on BRD4 (Hsa)
- TSC11 (TORC2 complex subunit TSC11): implicated via orthology, IEA based on RICTOR (Hsa) | marker via orthology, IEA based on RICTOR (Hsa)
- EKI1 (bifunctional choline kinase/ethanolamine kinase EKI1): marker via orthology, IEA based on Chka (Rno)
- GPX2 (glutathione peroxidase GPX2): marker via orthology, IEA based on GPX4 (Hsa)
- RAD52 (recombinase RAD52): implicated via orthology, IEA based on RAD52 (Hsa)
- MLH1 (mismatch repair ATPase MLH1): marker via orthology, IEA based on MLH1 (Hsa)
- BDF1 (chromatin-binding protein BDF1): implicated via orthology, IEA based on BRD4 (Hsa)
- JHD2 (histone demethylase): marker via orthology, IEA based on KDM5C (Hsa)
- GPX1 (glutathione peroxidase GPX1): marker via orthology, IEA based on GPX4 (Hsa)
- MUP1 (Mup1p): implicated via orthology, IEA based on SLC7A5 (Hsa)
- HRR25 (serine/threonine protein kinase HRR25): marker via orthology, IEA based on CSNK1D (Hsa), CSNK1E (Hsa)
- MSH2 (mismatch repair ATPase MSH2): implicated via orthology, IEA based on MSH2 (Hsa) | marker via orthology, IEA based on MSH2 (Hsa)
- PLC1 (phosphatidylinositol phospholipase C): marker via orthology, IEA based on Plcg1 (Rno)
- HSC82 (Hsp90 family chaperone HSC82): marker via orthology, IEA based on HSP90AA1 (Hsa)
- SCH9 (serine/threonine protein kinase SCH9): marker via orthology, IEA based on Akt1 (Rno); IEA based on AKT1 (Hsa) | implicated via orthology, IEA based on AKT1 (Hsa), AKT3 (Hsa)
- ARP1 (actin-related protein 1): marker via orthology, IEA based on ACTR1A (Hsa)
- AAH1 (adenine deaminase): marker via orthology, IEA based on ADA (Hsa) | implicated via orthology, IEA based on ADA (Hsa)
- ERS1 (cystinosin-like protein ERS1): implicated, ISS based on SLC16A1 (Hsa) PMID:25860149
- TOR1 (phosphatidylinositol kinase-related protein kinase TOR1): marker via orthology, IEA based on Mtor (Rno)
- IRA1 (GTPase-activating protein IRA1): marker via orthology, IEA based on NF1 (Hsa)
- SNF1 (AMP-activated serine/threonine-protein kinase catalytic subunit SNF1): implicated via orthology, IEA based on PRKAA1 (Hsa)

Further genes annotated to more specific terms (23):
- ABF2 (DNA-binding protein ABF2)
- ADE6 (phosphoribosylformylglycinamidine synthase)
- CDC21 (thymidylate synthase)
- CLD1 (carboxylic ester hydrolase)
- CYC8 (transcription regulator CYC8)
- ECM18 (alpha/beta hydrolase family protein)
- EFT1 (elongation factor 2)
- EFT2 (elongation factor 2)
- FKH1 (forkhead family transcription factor FKH1)
- GAT1 (Gat1p)
- GTT2 (glutathione transferase GTT2)
- GZF3 (Gzf3p)
- HEM15 (ferrochelatase HEM15)
- ICT1 (lysophosphatidic acid acyltransferase ICT1)
- KEX2 (kexin KEX2)
- MGT1 (methylated-DNA--protein-cysteine methyltransferase)
- MRL1 (Mrl1p)
- PBS2 (mitogen-activated protein kinase kinase PBS2)
- POL2 (DNA polymerase epsilon catalytic subunit)
- RNY1 (ribonuclease T2)
- RPL40A (ubiquitin-60S ribosomal protein eL40 RPL40A fusion protein)
- RPL40B (ubiquitin-60S ribosomal protein eL40 RPL40B fusion protein)
- SMC2 (condensin subunit SMC2)

Disease: colon cancer
A colorectal cancer that is located in the colon.
Identifier: DOID:219
Synonyms: cancer of colon; cancer of the colon; Colon Cancers; colonic cancer; colonic cancers; malignant tumor of colon
Parent terms: is a Colonic Neoplasms; is a colorectal cancer
Child terms with annotated genes: descending colon cancer (1); colon carcinoma (25); ascending colon cancer (1)
